Organism: Rattus norvegicus
Source: miRecords validated targets

Validated targets (1):
- Mapk14 (mitogen activated protein kinase 14): PMID 19502786

microRNA: rno-miR-24
